Organism: Mus musculus
Source: miEAA, miRWalk Pathways mature

microRNAs (56):
- mmu-miR-17-5p
- mmu-miR-16-5p
- mmu-miR-1a-3p
- mmu-miR-133a-3p
- mmu-miR-92a-3p
- mmu-miR-9-5p
- mmu-miR-149-5p
- mmu-miR-541-5p
- mmu-miR-223-3p
- mmu-mir-29a
- mmu-miR-451a
- mmu-miR-26a-5p
- mmu-miR-146a-5p
- mmu-miR-31-5p
- mmu-mir-137
- mmu-miR-107-3p
- mmu-miR-143-3p
- mmu-miR-106b-5p
- mmu-miR-24-3p
- mmu-miR-20b-5p
- mmu-miR-199a-5p
- mmu-miR-150-5p
- mmu-miR-133a-5p
- mmu-miR-200a-3p
- mmu-miR-301b-3p
- mmu-miR-20a-5p
- mmu-miR-19b-3p
- mmu-miR-122-5p
- mmu-miR-15a-5p
- mmu-miR-425-5p
- mmu-miR-181a-5p
- mmu-miR-34a-5p
- mmu-miR-30e-5p
- mmu-miR-7b-5p
- mmu-miR-136-5p
- mmu-miR-200b-3p
- mmu-miR-326-3p
- mmu-miR-324-3p
- mmu-miR-210-3p
- mmu-miR-126a-3p
- mmu-miR-297a-5p
- mmu-miR-145a-5p
- mmu-miR-219a-5p
- mmu-miR-101a-3p
- mmu-miR-200c-3p
- mmu-miR-758-3p
- mmu-miR-93-5p
- mmu-miR-155-5p
- mmu-miR-141-3p
- mmu-miR-362-5p
- mmu-let-7b-5p
- mmu-miR-106a-5p
- mmu-miR-34b-5p
- mmu-miR-340-5p
- mmu-miR-124-3p
- mmu-miR-709

microRNA set: P00005 Angiogenesis
